Gene list: hydrolase activity, acting on carbon-nitrogen (but not peptide) bonds, in linear amides (GO:0016811)
Species: Drosophila melanogaster
Database: FlyEnrichr library GO Molecular Function 2018
Set type: genes annotated to a Gene Ontology molecular function

Genes (45):
bwa CG17110 PGRP-LB HDAC6 Gug pyd3 Nadsyn CG6428 serp CG17109 Brms1 Sirt1 HDAC3 CG6726 GLS CG6738 PIG-L ChLD3 CDase CG8526 CG6465 Sirt4 Cda4 Sirt6 Sap30
Naam CG7860 verm HDAC11 Sin3A HDAC1 CG1827 Tasp1 CG6733 KFase Pngl CG31278 CG17065 CG10474 CG31373 Sirt2 HDAC4 CG14220 CG4372 CG8132
